Corosolic acid
Homo sapiens, DSigDB

Evidence: PubChem bioassay activity

Targets (5):
- MDM4 (MDM4 regulator of p53)
- MDM2 (MDM2 proto-oncogene)
- NR2E3 (nuclear receptor subfamily 2 group E member 3)
- RGS4 (regulator of G protein signaling 4)
- KCNQ1 (potassium voltage-gated channel subfamily Q member 1)
